Relations of Homo sapiens NFYC in MSigDB transcription factor motif sets, through Pathway Commons

NFYC has its expression controlled by E2F1; EGR1; EGR2; EGR3; EGR4; GATA1; GTF3A; MAZ; SP1; YY1; ZBTB14.